GO term: chromosome, telomeric region
Species: Candida albicans SC5314
Database: Gene Ontology annotations
Description: The end of a linear chromosome, required for the integrity and maintenance of the end. A chromosome telomere usually includes a region of telomerase-encoded repeats the length of which rarely exceeds 20 bp each and that permits the formation of a telomeric loop (T-loop). The telomeric repeat region is usually preceded by a sub-telomeric region that is gene-poor but rich in repetitive elements. Some telomeres only consist of the latter part (for eg. D. melanogaster telomeres).
Identifier: GO:0000781
Parent terms: is a chromosomal region
Child terms with annotated genes: chromosome, subtelomeric region (10); chromosome, telomeric repeat region (16)
Aspect: cellular component
Evidence codes: IBA biological aspect of ancestor; IDA direct assay; IEA electronic annotation

Genes annotated directly (4):
- EST3 (telomerase subunit): located in, IEA
- IPL1 (aurora kinase): located in, IEA
- RFA2 (Rfa2p): is active in, IBA
- CDC13 (Cdc13p): located in, IDA PMID:22025677

Further genes annotated to more specific terms (26):
HST1, TEN1, CAALFM_CR06450WA, MEC1, CAALFM_C105380CA, PIF1, SMX4, POL2, RFA1, HST2, DDC1, MCM2, YKU80, POL3, PDS5, HHT2, DNA2, HDA1, POL1, CAALFM_C402700WA, STN1, HTA1, HST3, ESC4, MRE11,
HHT21
